# antigen processing and presentation of exogenous peptide antigen via MHC class Ib

Organism: Mus musculus
Source: Gene Ontology annotations
Aspect: biological process
Evidence codes: IDA direct assay; IEA electronic annotation; ISO sequence orthology

The process in which an antigen-presenting cell expresses a peptide antigen of exogenous origin on its cell surface in association with an MHC class Ib protein complex. The peptide is typically a fragment of a larger exogenous protein which has been degraded within the cell. Class Ib here refers to non-classical class I molecules, such as those of the HLA-E gene family.

Genes annotated directly (2):
- B2m (beta-2 microglobulin): involved in, IEA; ISO
- H2-M3 (histocompatibility 2, M region locus 3): acts upstream of or within, IDA PMID:16461341

Further genes annotated to more specific terms (1):
- Tap2 (transporter 2, ATP-binding cassette, sub-family B (MDR/TAP))

Identifier: GO:0002477
Synonyms: exogenous peptide antigen processing and presentation via MHC class Ib
Parent terms: is a antigen processing and presentation of peptide antigen via MHC class Ib; is a antigen processing and presentation of exogenous peptide antigen
Child terms with annotated genes: antigen processing and presentation of exogenous protein antigen via MHC class Ib, TAP-dependent (3)
